# PPHLN1 (periphilin 1)

Organism: Homo sapiens
Source: ChIP-Atlas target genes
Method: ChIP-seq peaks within 1 kb of the transcription start site, averaged over public experiments; at most 1,000 genes are listed

Genes ranked by mean peak score (1):
MTRNR2L8
